Organism: Mus musculus
Source: Enrichr library MGI Mammalian Phenotype Level 4 2024
Set type: genes associated with a phenotype
Resource: http://www.informatics.jax.org/

Genes (40):
- Acrbp (proacrosin binding protein)
- Actl7b (actin-like 7b)
- AU040320 (expressed sequence AU040320)
- Aurkc (aurora kinase C)
- Bmi1 (Bmi1 proto-oncogene, polycomb ring finger)
- Ccdc136 (coiled-coil domain containing 136)
- Ccdc42 (coiled-coil domain containing 42)
- Cdc14a (CDC14 cell division cycle 14A)
- Cetn1 (centrin 1)
- Csnk2a2 (casein kinase 2, alpha prime polypeptide)
- Dcaf17 (DDB1 and CUL4 associated factor 17)
- Dlec1 (deleted in lung and esophageal cancer 1)
- Fbxo24 (F-box protein 24)
- Fhl5 (four and a half LIM domains 5)
- Fshr (follicle stimulating hormone receptor)
- Galnt3 (polypeptide N-acetylgalactosaminyltransferase 3)
- Gmcl1 (germ cell-less, spermatogenesis associated 1)
- Golga2 (golgin A2)
- Gopc (golgi associated PDZ and coiled-coil motif containing)
- Gpx5 (glutathione peroxidase 5)
- H1f7 (H1.7 linker histone)
- Hipk4 (homeodomain interacting protein kinase 4)
- Hook1 (hook microtubule tethering protein 1)
- Iqcg (IQ motif containing G)
- Kmt2e (lysine (K)-specific methyltransferase 2E)
- Lztfl1 (leucine zipper transcription factor-like 1)
- Nectin2 (nectin cell adhesion molecule 2)
- Parp11 (poly (ADP-ribose) polymerase family, member 11)
- Pfn4 (profilin family, member 4)
- Pick1 (protein interacting with C kinase 1)
- Prm2 (protamine 2)
- Septin12 (septin 12)
- Slc9a8 (solute carrier family 9 (sodium/hydrogen exchanger), member 8)
- Spag17 (sperm associated antigen 17)
- Spag4 (sperm associated antigen 4)
- Spast (spastin)
- Spmap2 (sperm microtubule associated protein 2)
- Tent5c (terminal nucleotidyltransferase 5C)
- Tnp1 (transition protein 1)
- Tnp2 (transition protein 2)

Gene set: Abnormal Sperm Nucleus Morphology MP:0009232
